Organism: Homo sapiens
Source: Harmonizome dataset GeneRIF Biological Term Annotations
Set type: biological term
Association: gene-biological term associations from literature-supported statements describing functions of genes
Measurement: association by literature curation

Genes (10):
- CCL1 (C-C motif chemokine ligand 1)
- CCND1 (cyclin D1)
- LEF1 (lymphoid enhancer binding factor 1)
- PROP1 (PROP paired-like homeobox 1)
- PTRH2 (peptidyl-tRNA hydrolase 2)
- RAP1A (RAP1A, member of RAS oncogene family)
- RND3 (Rho family GTPase 3)
- RUNX1T1 (RUNX1 partner transcriptional co-repressor 1)
- SOD2 (superoxide dismutase 2)
- TLE5 (TLE family member 5, transcriptional modulator)

Gene set: aes
amino-terminal enhancer of split. The protein encoded by this gene is similar in sequence to the amino terminus of Drosophila enhancer of split groucho, a protein involved in neurogenesis during embryonic development. The encoded protein, which belongs to the groucho/TLE family of proteins, can function as a homooligomer or as a heteroologimer with other family members to dominantly repress the expression of other family member genes. Three transcript variants encoding different isoforms have been found for this gene. [provided by RefSeq, Jul 2008] (NCBI Entrez Gene Database, 166)
